gnathodiaphyseal dysplasia
Rattus norvegicus, Rat Genome Database disease ontology annotations

An osteochondrodysplasia characterized by cementoosseous lesions of the jawbones, bone fragility, bowing/cortical thickening of tubular bones, and diaphyseal sclerosis of long bones that has material basis in heterozygous mutation in the ANO5 gene on chromosome 11p14.3.

Identifier: DOID:0111533
Synonyms: GDD; gnathodiaphyseal sclerosis; Levin syndrome 2; osteogenesis imperfecta, Levin type; osteogenesis imperfecta with unusual skeletal lesions
Parent terms: is a autosomal dominant disease; is a osteogenesis imperfecta; is a Jaw Abnormalities
Evidence codes: ISO sequence orthology; ISS sequence or structural similarity

Genes annotated directly (1):
- Ano5 (anoctamin 5): ISO from OMIM; ISO from ClinVar PMID:15124103; ISO PMID:15124103; 3 more
